Compounds and their targets, Probes & Drugs
Organism: Homo sapiens
Each line gives the genes, then the name.

INHA (biochemical pActivity 5.2) -> PD217418
INHA (biochemical pActivity 5.21) -> N-(3,5-dichlorophenyl)-2-nitrobenzamide
INHA (biochemical pActivity 5.32) -> PYRIDOMYCIN
INHA (biochemical pActivity 5.36) -> PD186870
INHA (biochemical pActivity 5.39) -> PD230418
INHA (biochemical pActivity 5.51) -> PD217543
INHA (biochemical pActivity 5.69) -> PD218373
INHA (biochemical pActivity 5.73) -> PD226513
INHA (biochemical pActivity 5.83) -> PD231682
INHA (biochemical pActivity 5.87) -> WAY-297580
INHA (biochemical pActivity 5.87) -> PD186839
INHA (biochemical pActivity 6.01) -> PD039017
INHA (biochemical pActivity 6.24) -> NITD-916
INHA (biochemical pActivity 6.51) -> InhA-IN-2
INHA (biochemical pActivity 6.82); FABV (biochemical pActivity 6.0) -> PD182585
INHA (biochemical pActivity 7.04) -> PD182592
INHA (biochemical pActivity 7.12) -> PD186815
INHA (biochemical pActivity 7.4) -> PD186738
INHA (biochemical pActivity 7.44) -> PD186869
INHA (biochemical pActivity 7.48) -> PD179811
INHA (biochemical pActivity 7.6) -> PD182588
INHA (biochemical pActivity 7.68) -> PD182586
INHA (biochemical pActivity 7.8); FABV (biochemical pActivity 5.7); FABI (biochemical pActivity 9.92) -> PD179713
INHA (biochemical pActivity 7.82) -> PD182590
INHA (biochemical pActivity 7.9) -> PD182591
INHA (biochemical pActivity 7.99); FABI (biochemical pActivity 11.0); FABV (biochemical pActivity 5.52) -> PD182593
INHA (biochemical pActivity 8.02); FABV (biochemical pActivity 6.85) -> PD182587
INHA (biochemical pActivity 8.63); FABI (biochemical pActivity 9.09); FABV (biochemical pActivity 5.7) -> PD182656
INHA (biochemical pActivity 9.0) -> PD179869
INHA (biochemical pActivity 9.0) -> PD179930
INHA (inhibitor) -> SONECLOSAN
INHA (inhibitor) -> S-(2-Acetamidoethyl) hexadecanethioate
INHA (inhibitor) -> DICLOFOP-METHYL
INHA (inhibitor; biochemical pActivity 5.29) -> N-(4-METHYLBENZOYL)-4-BENZYLPIPERIDINE
INHA (inhibitor; biochemical pActivity 6.7) -> Genz-10850
INHA (inhibitor; biochemical pActivity 7.85); FABI (biochemical pActivity 10.4); FABV (biochemical pActivity 6.0) -> PD005655
INHA (substrate; covalent) -> PD195359
INMT (biochemical pActivity 4.59) -> DBU
INPP5A (inhibitor; biochemical pActivity 5.89) -> compound 5 [Noble et al., 1992]
INPP5D (activator, agonist; drug target) -> rosiptor
